# positive regulation of collecting lymphatic vessel constriction

Organism: Mus musculus
Source: Gene Ontology annotations
Aspect: biological process
Evidence codes: ISO sequence orthology

Any process that activates or increases the frequency, rate or extent of collecting lymphatic vessel constriction.

Genes annotated directly (1):
- Nppb (natriuretic peptide type B): involved in, ISO

Identifier: GO:1903816
Synonyms: positive regulation of lymphatic vessel myogenic constriction; up regulation of collecting lymphatic vessel constriction; up regulation of lymphatic vessel myogenic constriction; up-regulation of collecting lymphatic vessel constriction; up-regulation of lymphatic vessel myogenic constriction; upregulation of collecting lymphatic vessel constriction
Parent terms: is a positive regulation of multicellular organismal process; is a regulation of collecting lymphatic vessel constriction
Regulates: positively regulates collecting lymphatic vessel constriction
